regulation of protein metabolic process
Mus musculus, miEAA, miRPathDB GO Biological process mature

microRNAs (4):
mmu-miR-3080-3p mmu-miR-133b-3p mmu-miR-1960 mmu-miR-654-5p
